Organism: Homo sapiens
Source: miEAA, NPInter mature

microRNAs (1):
hsa-miR-346

microRNA set: NONHSAG021788
